Organism: Mus musculus
Source: miEAA, miRBase Seed family mature

microRNAs (1):
mmu-miR-6392-3p

microRNA set: ACGCAGG
